Disease: lichen planus
Species: Homo sapiens
Database: Alliance of Genome Resources disease annotations
Description: A lichen disease that is located in skin, located in tongue or located in oral mucosa, which presents itself in the form of papules, lesions or rashes.
Identifier: DOID:9201
Synonyms: lichen ruber planus; lichen rubra planus
Parent terms: is a lichen disease
Evidence codes: IEP expression pattern

Associated genes (4):
- CAT (catalase): marker, IEP PMID:20372767
- CD40 (CD40 molecule): marker, IEP PMID:18050371
- CD40LG (CD40 ligand): marker, IEP PMID:18050371
- RIPK1 (receptor interacting serine/threonine kinase 1): marker, IEP PMID:20368033
